Organism: Homo sapiens
Source: DSigDB
Evidence: ChEMBL activity

Targets (2):
- EHMT2 (euchromatic histone lysine methyltransferase 2): Potency 33587.5 nM
- HSD17B10 (hydroxysteroid 17-beta dehydrogenase 10): Potency 31622.8 nM

Compound: AMILORIDE
